Gene set: HP_INFANTILE_ENCEPHALOPATHY
Species: Homo sapiens
Database: MSigDB 2026.2.Hs, Human Phenotype Ontology
Description: Infantile encephalopathy. Encephalopathy with onset in the infantile period. [https://orcid.org/0000-0002-0736-9199]
Exact source: HP:0007105

Members (7):
- D2HGDH (D-2-hydroxyglutarate dehydrogenase)
- CCDC88A (coiled-coil and HOOK domain protein 88A)
- ZNHIT3 (zinc finger HIT-type containing 3)
- STXBP1 (syntaxin binding protein 1)
- TSEN54 (tRNA splicing endonuclease subunit 54)
- SLC19A3 (solute carrier family 19 member 3)
- GCDH (glutaryl-CoA dehydrogenase)
